GO term: regulation of proteasome assembly
Species: Macaca mulatta
Database: Gene Ontology annotations
Description: Any process that modulates the rate, frequency, or extent of the aggregation, arrangement and bonding together of a mature, active proteasome complex.
Identifier: GO:0090364
Parent terms: is a regulation of protein-containing complex assembly
Regulates: regulates proteasome assembly
Aspect: biological process
Evidence codes: IBA biological aspect of ancestor; IEA electronic annotation

Genes annotated directly (1):
- UBLCP1 (ubiquitin like domain containing CTD phosphatase 1): involved in, IBA; IEA
